Organism: Homo sapiens
Source: Harmonizome dataset GO Cellular Component Annotations 2025
Set type: cellular component
Association: gene-cellular component associations from curated gene annotations
Measurement: association by literature curation

Genes (10):
- UTP20 (UTP20 small subunit processome component)
- RRP36 (ribosomal RNA processing 36)
- HEATR1 (HEAT repeat containing 1)
- NOC4L (nucleolar complex associated 4 homolog)
- SRFBP1 (serum response factor binding protein 1)
- NOC2L (NOC2 like nucleolar associated transcriptional repressor)
- TBL3 (transducin beta like 3)
- KRI1 (KRI1 homolog)
- NOP9 (NOP9 nucleolar protein)
- NOP14 (NOP14 nucleolar protein)

Gene set: 90S preribosome
A large ribonucleoprotein complex considered to be the earliest preribosomal complex. In S. cerevisiae, it has a size of 90S and consists of the 35S pre-rRNA, early-associating ribosomal proteins most of which are part of the small ribosomal subunit, the U3 snoRNA and associated proteins. (Gene Ontology, GO_0030686)
Link: http://amigo.geneontology.org/amigo/term/GO:0030686
